Organism: Homo sapiens
Source: Harmonizome dataset ENCODE Transcription Factor Binding Site Profiles (part 2 of 3)
Set type: transcription factor binding site profile
Association: gene-transcription factor binding site profile associations by binding of transcription factor near transcription start site of gene in cell line
Measurement: transcription factor DNA-binding by ChIP-seq

Genes, continued:
HECTD2, HECW2, HELZ2, HEPACAM, HEPACAM2, HEPN1, HERC5, HERC6, HERPUD1, HES1, HES3, HES4, HES5, HES6, HEXIM1, HEXIM2, HEYL, HFE, HGFAC, HGSNAT, HHEX, HIBADH, HIBCH, HIC1, HIF1AN,
HIGD1C, HIGD2A, HINT1, HINT2, HINT3, HIPK2, HIPK3, HLA-DRB6, HLA-E, HLA-H, HLA-L, HLCS, HM13, HMCN1, HMG20A, HMGA1, HMGCR, HMGN2, HMGXB3, HMGXB4, HMOX2, HMSD, HMX2, HNF1A-AS1, HNF1B,
HNRNPDL, HNRNPF, HNRNPH1, HNRNPH3, HNRNPKP3, HNRNPLL, HNRNPUL1, HOMER3, HOOK2, HOXA10, HOXA10-HOXA9, HOXA4, HOXA5, HOXA9, HOXB5, HOXC10, HP, HPCA, HPCAL1, HPD, HPDL, HPGDS, HPR, HPS6, HPX,
HR, HRK, HROB, HS1BP3, HS3ST1, HS3ST2, HS3ST3B1, HS3ST4, HSBP1L1, HSCB, HSD17B1, HSD17B10, HSD17B11, HSD17B14, HSD17B4, HSD17B6, HSD17B7, HSD17B7P2, HSD3B7, HSD52, HSDL1, HSF2, HSH2D, HSP90AA1, HSP90AB1,
HSPA2, HSPA4L, HSPB7, HSPB9, HSPH1, HTR1A, HTR1B, HTR1E, HTR3B, HTR5A, HTR6, HTR7, HTR7P1, HTRA4, HTT, HTT-AS, HUNK, HYAL2, HYAL3, HYCC1, HYCC2, HYOU1, HYPK, IAH1, IAPP,
IARS1, IBA57, IBTK, ICA1L, ICAM1, ICAM3, ICAM4, IDE, IDH1, IDS, IDUA, IER2, IER3, IFFO1, IFFO2, IFI35, IFI6, IFIH1, IFIT1, IFIT3, IFITM1, IFITM2, IFITM5, IFNAR2, IFNB1,
IFNG, IFNL2, IFNL3, IFNW1, IFRD1, IFT172, IFT20, IFT22, IFT25, IFT27, IFT38, IFT46, IFT81, IFTAP, IGBP1, IGF1R, IGF2, IGF2-AS, IGF2BP1, IGF2BP3, IGFBP3, IGFBP4, IGFBP5, IGFBP6, IGFBPL1,
IGFLR1, IGSF11, IGSF22, IGSF9, IKBIP, IKBKE, IKZF3, IL11RA, IL12A, IL12B, IL13RA2, IL15RA, IL16, IL17D, IL17RB, IL17RC, IL17REL, IL19, IL1RAP, IL1RAPL1, IL1RAPL2, IL20, IL27, IL27RA, IL2RB,
IL36B, IL36R, IL40, IL6, IL6R, IL9, ILDR2, ILF2, ILF3, ILK, IMMP2L, IMMT, IMP3, IMP4, IMPDH2, INAVA, INCENP, INE1, INF2, ING2, ING5, INHBE, INIP, INKA1, INKA2,
INO80, INO80B, INO80B-WBP1, INO80D, INPP1, INPP4A, INPP4B, INPP5A, INPP5D, INPP5E, INPP5K, INS, INS-IGF2, INSL6, INSM1, INSR, INSRR, INSYN2B, INTS1, INTS10, INTS14, INTS15, INTS7, INTS8, IPO13,
IPO7, IPO8, IPO9, IQCE, IQCN, IQGAP2, IRAG1-AS1, IRAK1, IRAK1BP1, IRAK2, IRAK4, IREB2, IRF1, IRF2BP2, IRF8, IRF9, IRGM, IRGQ, IRS1, IRX3, IRX6, ISCA2, ISCU, ISG20, ISG20L2,
ISLR2, ISOC1, ISOC2, IST1, ISY1, ISY1-RAB43, ITFG2, ITGA1, ITGA10, ITGA2, ITGA3, ITGA4, ITGA6, ITGA8, ITGA9, ITGB1BP2, ITGB3, ITGB4, ITGB5, ITGB8, ITGBL1, ITIH5, ITLN1, ITLN2, ITM2B,
ITM2C, ITPK1, ITPKA, ITPR1, ITPR2, ITPRID2, ITPRIPL2, IVNS1ABP, IWS1, IZUMO4, JADE1, JADE2, JADE3, JAG1, JAG2, JAGN1, JAK1, JAK2, JAM2, JKAMP, JMJD1C, JMJD6, JMJD8, JPH1, JRK,
JUN, JUP, KANK1, KANK2, KAT2B, KAT5, KATNA1, KATNB1, KATNBL1, KAZALD1, KBTBD3, KBTBD4, KCNA1, KCNA2, KCNA7, KCNAB2, KCNB1, KCNB2, KCNC1, KCNC3, KCND1, KCND2, KCNE1, KCNE2, KCNF1,
KCNG3, KCNH1, KCNH3, KCNH4, KCNIP2, KCNIP4, KCNJ11, KCNJ18, KCNJ2, KCNJ3, KCNJ5-AS1, KCNJ6, KCNJ8, KCNK12, KCNK13, KCNK15, KCNK5, KCNN4, KCNQ1OT1, KCNQ3, KCNQ4, KCNS3, KCNT1, KCTD11, KCTD12,
KCTD15, KCTD18, KCTD19, KCTD20, KCTD6, KCTD8, KDELR1, KDELR3, KDM1A, KDM1B, KDM2B, KDM3B, KDM5A, KDM5C, KDM6B, KDM7A, KEL, KHDRBS3, KHK, KHNYN, KHSRP, KIAA0040, KIAA0232, KIAA0319L, KIAA0513,
KIAA1191, KIAA1328, KIAA1549, KIAA1549L, KIAA1671, KIF12, KIF13A, KIF14, KIF18B, KIF1B, KIF20A, KIF20B, KIF21A, KIF22, KIF26A, KIF26B, KIF27, KIF3C, KIF4A, KIF5A, KIF9, KIFAP3, KIFBP, KIFC2, KIFC3,
KIRREL1, KIRREL3-AS3, KISS1R, KIT, KITLG, KIZ, KL, KLC2, KLC3, KLF1, KLF16, KLF5, KLHDC10, KLHDC8B, KLHDC9, KLHL12, KLHL13, KLHL15, KLHL18, KLHL21, KLHL22, KLHL23, KLHL26, KLHL27, KLHL3,
KLHL30, KLHL42, KLHL5, KLHL8, KLK10, KLLN, KLRC4, KLRC4-KLRK1, KMO, KMT2D, KMT5B, KPNA3, KPNA6, KPTN, KRABD3, KRABD5, KREMEN2, KRI1, KRT15, KRT17, KRT18, KRT19, KRT8, KRT82, KRT8P41,
KRTAP5-10, KRTAP5-5, KRTAP7-1, KRTCAP2, KYNU, L2HGDH, L3HYPDH, LACTB, LACTB2, LAD1, LAMA3, LAMA5, LAMB2, LAMC1, LAMC3, LAMTOR2, LANCL2, LANCL3, LAP3, LAPTM4A, LARP6, LARP7, LASP1, LATS2, LBX2,
LCAT, LCE1F, LCE3A, LCN10, LCN2, LCN8, LCOR, LCORL, LCTL, LDAF1, LDB1, LDHC, LDLRAD1, LDLRAD4, LEMD1, LENEP, LENG1, LENG9, LEPR, LEPROT, LETM1, LETM2, LETMD1, LGALS17A, LGALS3BP,
LGI1, LGI4, LGR6, LHB, LHFPL2, LHFPL5, LHFPL6, LHFPL7, LHX4, LHX8, LIAT1, LIG3, LIG4, LIMD1, LIMK2, LIN28B, LIN54, LIN7B, LINC00160, LINC00207, LINC00226, LINC00229, LINC00240, LINC00242, LINC00254,
LINC00324, LINC00339, LINC00460, LINC00466, LINC00475, LINC00482, LINC00486, LINC00487, LINC00494, LINC00518, LINC00523, LINC00574, LINC00612, LINC00652, LINC01011, LINC01465, LINC01550, LINC01588, LINC01600, LINC01621, LINC01963, LINC02210, LINC02249, LINC02389, LINC02716,
LINC02870, LINC02875, LINC02897, LINC02902, LINC02908, LINC03040, LINGO1, LIPT1, LITAF, LIX1, LKAAEAR1, LLGL2, LMBRD1, LMO1, LMOD1, LMOD3, LMTK2, LOC100128076, LOC100128164, LOC100128239, LOC100128531, LOC100128993, LOC100130093, LOC100130357, LOC100130417,
LOC100130950, LOC100130987, LOC100131655, LOC100132111, LOC100132356, LOC100133286, LOC100133461, LOC100190940, LOC100268168, LOC100270804, LOC100271832, LOC100287042, LOC100288069, LOC100288181, LOC100289473, LOC100289561, LOC100289656, LOC100294362, LOC100499194, LOC100505478, LOC100505549, LOC100505622, LOC100505658, LOC100505666, LOC100505795,
LOC100505918, LOC100505978, LOC100506368, LOC100506474, LOC100506746, LOC100507140, LOC100507194, LOC100507373, LOC100507501, LOC100507577, LOC100507600, LOC100507651, LOC100630918, LOC100630923, LOC100652770, LOC113230, LOC145783, LOC150776, LOC150935, LOC153684, LOC154449, LOC154761, LOC200772, LOC253044, LOC256880,
LOC283194, LOC283335, LOC283731, LOC284009, LOC284080, LOC284294, LOC284395, LOC284632, LOC284837, LOC284950, LOC285626, LOC285740, LOC285847, LOC286190, LOC286437, LOC339593, LOC344967, LOC388242, LOC388553, LOC389247, LOC389765, LOC391322, LOC439994, LOC440028, LOC440117,
LOC440600, LOC440700, LOC613038, LOC63930, LOC642361, LOC642852, LOC643542, LOC644145, LOC644838, LOC646903, LOC646938, LOC648691, LOC648987, LOC653486, LOC727710, LOC727896, LOC728084, LOC728743, LOC728752, LOC729609, LOC729970, LOC730101, LOC730102, LOC730668, LOC81691,
LOC90784, LOC91450, LOC93622, LOH12CR2, LONP1, LOX, LOXHD1, LOXL1, LPA, LPAR1, LPCAT3, LPCAT4, LPGAT1, LPIN1, LPIN3, LPP, LPP-AS2, LPXN, LRATD1, LRCH1, LRFN2, LRIG2, LRP1, LRP10, LRP11,
LRP4, LRP5L, LRP8, LRRC1, LRRC10, LRRC10B, LRRC15, LRRC2, LRRC20, LRRC3, LRRC34, LRRC36, LRRC37A3, LRRC3C, LRRC40, LRRC41, LRRC42, LRRC46, LRRC49, LRRC4C, LRRC58, LRRC59, LRRC61, LRRC71, LRRC73,
LRRC8B, LRRC8C, LRRC8C-DT, LRRFIP1, LRRFIP2, LRRK1, LRRN3, LRRTM3, LRRTM4, LRWD1, LSG1, LSM11, LSM14B, LSM4, LSMEM1, LSR, LSS, LTB4R2, LTBP1, LTBP2, LUC7L2, LURAP1L, LXN, LYL1, LYN,
LYPD6, LYPD6B, LYPLAL1, LYRM9, LYSET, LYSMD3, LYST, LZIC, LZTR1, LZTS2, LZTS3, M6PR, MAB21L4, MACC1, MACF1, MACROD1, MACROH2A2, MAD2L1, MAD2L2, MADCAM1, MADD, MAF, MAF1, MAFA, MAFB,
MAFF, MAFG, MAFG-AS1, MAGEA3, MAGEA8, MAGEB2, MAGED1, MAGED4, MAGEE2, MAGEH1, MAGEL2, MAGI1, MAGI3, MAGIX, MAGT1, MAIP1, MALL, MAML2, MAMSTR, MAN1A1, MAN1C1, MAN2A1, MAN2A2, MAN2B2, MAN2C1,
MANEAL, MANF, MANSC1, MAOA, MAP1LC3B, MAP1LC3C, MAP2, MAP2K1, MAP2K7, MAP3K12, MAP3K13, MAP3K15, MAP3K20, MAP3K4, MAP3K5, MAP3K6, MAP4K2, MAP4K4, MAP4K5, MAP6, MAP7, MAPK1, MAPK11, MAPK13, MAPK14,
MAPK1IP1L, MAPK3, MAPK7, MAPK8IP3, MAPK9, MAPKAPK3, MAPKBP1, MAPT, MARCHF2, MARCHF3, MARCHF5, MARCHF7, MARCHF9, MARCKS, MARCKSL1, MARF1, MARK1, MARK2, MARK2P9, MARK3, MARS1, MARVELD2, MARVELD3, MAST1, MASTL,
MAT1A, MAT2A, MAT2B, MATCAP1, MATN1, MATN2, MATN4, MAU2, MAX, MAZ, MB, MB21D2, MBD2, MBD3, MBD5, MBD6, MBLAC2, MBNL3, MBOAT1, MBOAT4, MBOAT7, MBP, MBTPS2, MC1R, MC3R,
MC5R, MCF2L, MCF2L-AS1, MCFD2, MCHR1, MCIDAS, MCM10, MCM3, MCM3AP, MCM3AP-AS1, MCM9, MCMBP, MCTP1, MCUR1, MDGA1, MDK, MDM2, MDM4, MDN1, MDP1, MEAF6, MEAK7, MECOM, MECR, MED11,
MED12L, MED13, MED14, MED17, MED20, MED23, MED29, MED4, MEF2D, MEGF10, MEGF11, MEGF8, MELTF, MELTF-AS1, MEPE, MERTK, MESD, MESP1, MESP2, MEST, MET, METAP1, METRN, METTL16, METTL17,
METTL21A, METTL23, METTL25, METTL25B, METTL26, METTL2A, METTL2B, METTL5, METTL8, MEX3B, MEX3C, MFAP3L, MFF, MFHAS1, MFNG, MGA, MGARP, MGAT4B, MGAT5B, MGC12916, MGC16025, MGC16275, MGC72080, MGRN1, MIB1,
MICAL1, MICAL2, MICAL3, MICALL1, MICALL2, MICU3, MID1IP1, MID2, MIDN, MIEN1, MIER3, MIF, MIF4GD, MIGA2, MIMS2, MINAR1, MINDY1, MINDY2, MINPP1, MIOX, MIPEP, MIPOL1, MIR1-1HG, MIR100, MIR100HG,
MIR101-1, MIR101-2, MIR1180, MIR1181, MIR122, MIR1224, MIR1226, MIR1229, MIR1238, MIR124-3, MIR1243, MIR1245A, MIR1245B, MIR1247, MIR1252, MIR125B1, MIR126, MIR1260B, MIR129-1, MIR1293, MIR1306, MIR130A, MIR1322, MIR1323, MIR138-1,
MIR141, MIR142, MIR143, MIR145, MIR148B, MIR152, MIR153-1, MIR1538, MIR17, MIR17HG, MIR181C, MIR184, MIR188, MIR18A, MIR1908, MIR191, MIR1915, MIR1915HG, MIR193A, MIR197, MIR19A, MIR200C, MIR202, MIR20A, MIR21,
MIR210, MIR2114, MIR2116, MIR22, MIR223, MIR2276, MIR2277, MIR2278, MIR22HG, MIR23C, MIR24-1, MIR25, MIR26A1, MIR2861, MIR29A, MIR3074, MIR3124, MIR3128, MIR3130-1, MIR3130-2, MIR3131, MIR3148, MIR3155A, MIR3155B, MIR3158-1,
MIR3158-2, MIR3176, MIR3185, MIR3189, MIR3190, MIR3191, MIR3196, MIR3197, MIR3199-1, MIR3199-2, MIR3200, MIR320B1, MIR330, MIR33B, MIR345, MIR3529, MIR3591, MIR3609, MIR3613, MIR3614, MIR3615, MIR3618, MIR3648-1, MIR3651, MIR3654,
MIR3659, MIR365A, MIR3663, MIR3678, MIR3684, MIR3687-1, MIR3692, MIR375, MIR3911, MIR3913-1, MIR3913-2, MIR3925, MIR3935, MIR3939, MIR3940, MIR3960, MIR3976, MIR425, MIR4252, MIR4253, MIR4274, MIR4291, MIR4309, MIR4317, MIR4322,
MIR4323, MIR4436A, MIR4439, MIR4440, MIR4443, MIR4488, MIR449A, MIR449B, MIR449C, MIR4500HG, MIR4505, MIR4513, MIR4514, MIR4515, MIR4519, MIR4521, MIR4531, MIR4536-1, MIR4540, MIR4645, MIR4647, MIR4652, MIR4655, MIR4658, MIR4664,
MIR4665, MIR4672, MIR4678, MIR4683, MIR4686, MIR4687, MIR4690, MIR4695, MIR4709, MIR4712, MIR4714, MIR4718, MIR4724, MIR4729, MIR4733, MIR4738, MIR4739, MIR4740, MIR4743, MIR4754, MIR4757, MIR4761, MIR4767, MIR4777, MIR4779,
MIR4780, MIR4781, MIR4782, MIR4784, MIR4785, MIR4787, MIR4801, MIR484, MIR493, MIR518C, MIR520C, MIR526A1, MIR532, MIR548A2, MIR548Q, MIR548W, MIR564, MIR567, MIR578, MIR589, MIR601, MIR611, MIR614, MIR615, MIR622,
MIR629, MIR630, MIR638, MIR641, MIR646HG, MIR663A, MIR7-2, MIR708, MIR718, MIR759, MIR760, MIR762, MIR766, MIR769, MIR770, MIR891A, MIR9-1, MIR9-2HG, MIR92B, MIR93, MIR937, MIR942, MIRLET7I, MIS18BP1, MISO1,
MITD1, MITF, MIX23, MIXL1, MKNK2, MKS1, MLF2, MLLT1, MLLT10, MLLT10P1, MLLT11, MLNR, MMAA, MMACHC, MMEL1, MMGT1, MMP10, MMP11, MMP14, MMP15, MMP16, MMP17, MMP21, MND1, MNMIP1,
MOAP1, MOB2, MOB3A, MOB3B, MOCOS, MON1A, MORC2-AS1, MORC4, MORF4L1, MORF4L2, MORN3, MORN5, MOSPD3, MOV10, MPC1, MPG, MPLKIP, MPND, MPP2, MPP3, MPPED2, MPV17, MPV17L2, MPZL1, MPZL2,
MRAS, MREG, MRGPRF, MRGPRG, MRGPRG-AS1, MRGPRX4, MRI1, MRM1, MRM2, MRM3, MROH1, MROH8, MRPL1, MRPL10, MRPL11, MRPL12, MRPL14, MRPL17, MRPL23, MRPL30, MRPL34, MRPL38, MRPL39, MRPL4, MRPL41,
MRPL42, MRPL42P5, MRPL43, MRPL46, MRPL53, MRPL54, MRPL58, MRPS11, MRPS12, MRPS16, MRPS2, MRPS27, MRPS28, MRPS30, MRPS33, MRPS34, MRPS6, MRPS7, MRRF, MS4A15, MS4A6E, MS4A8, MSI1, MSL1, MSL3,
MSRB1, MST1, MST1P2, MT1DP, MT1E, MT1G, MT1H, MT1IP, MT2A, MTDH, MTERF1, MTERF2, MTF1, MTF2, MTFP1, MTFR1, MTFR1L, MTHFD1L, MTHFD2, MTHFS, MTMR10, MTMR3, MTMR4, MTMR6, MTMR9,
MTMR9LP, MTNR1A, MTOR, MTRES1, MTREX, MTSS1, MTX1, MUC1, MUC5B, MUCL1, MUCL3, MUS81, MUTYH, MVB12A, MVD, MVP, MX2, MXD1, MXD3, MXI1, MYADM, MYBBP1A, MYC, MYCBP2, MYCL,
MYCN, MYCNOS, MYEOV, MYG1, MYH10, MYH14, MYH16, MYH7B, MYH9, MYL12A, MYL6, MYL6B, MYL9, MYLIP, MYLK4, MYMK, MYNN, MYO15B, MYO18A, MYO19, MYO1B, MYO1D, MYO1F, MYO1H, MYO3A,
MYO5A, MYO5B, MYO7A, MYOCD, MYOD1, MYOF, MYOG, MYOM3, MYORG, MYOZ2, MYOZ3, MYRF, MYSM1, MZT2A, MZT2B, N4BP1, N4BP2, N4BP2L2, NAA20, NAA38, NAA50, NAA80, NAAA, NABP2, NADK,
NADK2, NADSYN1, NAE1, NAGA, NALF1, NALF2, NANOS1, NANOS2, NANS, NAP1L1, NAPA, NASP, NAT8, NAXD, NBL1, NBN, NBPF10, NBPF7P, NBR1, NBR2, NCALD, NCAM2, NCBP2, NCBP3, NCCRP1,
NCDN, NCEH1, NCKAP1, NCKIPSD, NCMAP, NCOA2, NCOA4, NCOA5, NCOA7, NCOR1, NCOR2, NCR2, NDC1, NDE1, NDRG4, NDST2, NDST3, NDUFA13, NDUFA6, NDUFA7, NDUFA8, NDUFAB1, NDUFAF3, NDUFAF4, NDUFAF6,
NDUFB10, NDUFB11, NDUFB3, NDUFB6, NDUFB7, NDUFB9, NDUFS2, NDUFS3, NDUFS7, NDUFV1, NECAB2, NECAB3, NECAP2, NECTIN1, NECTIN2, NEDD4, NEDD4L, NEGR1, NEK1, NEK5, NEK7, NEK8, NELFA, NELFB, NEMF,
NEO1, NES, NETO2, NEU1, NEU4, NEURL1B, NEURL2, NEURL3, NEUROG1, NEXN, NFASC, NFAT5, NFATC1, NFATC2, NFATC3, NFATC4, NFE2L2, NFIB, NFIL3, NFIX, NFKB2, NFKBIA, NFKBIE, NFKBIL1, NFRKB,
NFS1, NFU1, NGFR, NHEJ1, NHERF1, NHERF2, NHLRC1, NHS, NHSL1-AS1, NHSL2, NHSL3, NIBAN2, NICN1, NID1, NIFK, NIP7, NIPAL1, NIPAL3, NIPBL, NIPSNAP2, NIT1, NKAIN2, NKAIN3, NKAP, NKD1,
NKD2, NKTR, NKX2-1, NKX3-1, NLE1, NLRP12, NLRP8, NLRX1, NMB, NME1, NME1-NME2, NME2, NME3, NME4, NME9, NMNAT1, NMNAT3, NMRAL1, NMRK1, NMT2, NMU, NMUR1, NNAT, NOA1, NOAZFP,
NOB1, NOC3L, NOG, NOL11, NOL3, NOL4, NOL4L, NOL7, NOL9, NOM1, NOMO2, NOMO3, NONO, NOP10, NOP16, NOP53, NOPCHAP1, NOS1AP, NOTUM, NOXA1, NPAS2, NPAT, NPBWR1, NPC1, NPC1L1,
NPC2, NPDC1, NPFF, NPFFR1, NPHP3, NPHP3-ACAD11, NPHP3-AS1, NPHP4, NPHS1, NPPA-AS1, NPPB, NPPC, NPR1, NPR2, NPR3, NPRL2, NPTX1, NPTXR, NPY1R, NPY6RP, NQO2, NR0B1, NR0B2, NR1H3, NR1I2,
NR2C1, NR2C2AP, NR2F1, NR2F2, NR4A1, NR4A3, NR5A1, NR6A1, NRARP, NRBF2, NRBP1, NRF1, NRG1, NRG2, NRGN, NRN1, NRN1L, NRP1, NRTN, NRXN2, NSA2, NSFL1C, NSG1, NSG2, NSMCE2,
NSMCE4A, NSUN4, NSUN5P1, NSUN5P2, NT5C, NT5C1A, NT5DC1, NT5DC2, NT5E, NTAN1, NTAQ1, NTHL1, NTMT1, NTN5, NTRK1, NTRK2, NTS, NTSR1, NTSR2, NUAK2, NUCB1, NUDCD3, NUDT1, NUDT15, NUDT16L1,
NUDT17, NUDT18, NUDT19, NUDT22, NUDT3, NUDT7, NUDT8, NUGGC, NUP153, NUP205, NUP210P1, NUP43, NUS1, NUSAP1, NWD1, NWD2, NXF1, NXN, NXPH1, NXPH3, NXT1, NYAP1, OAS2, OAS3, OAT,
OBP2A, OBP2B, OC90, OCA2, OCIAD2, OCRL, OCSTAMP, ODAD1, ODAD3, ODAD4, ODAPH, ODC1, ODR4, OIP5, OLFML2A, OLFML2B, OLFML3, OLIG3, OMA1, OMP, ONECUT2, OPA1, OPN5, OPTN, OR11G2,
OR11H6, OR13H1, OR1E1, OR1E2, OR2A14, OR2A25, OR2A4, OR2A7, OR2AE1, OR2B11, OR2C3, OR2K2, OR2L13, OR2T1, OR3A1, OR3A4P, OR4N2, OR4N4, OR4N5, OR4S1, OR51B5, OR51I1, OR51M1, OR7E91P, ORAI1,
ORAI3, ORC1, ORC2, ORC4, ORC6, ORM1, OS9, OSBPL10, OSBPL3, OSBPL7, OSBPL8, OSCP1, OSGEPL1, OSGIN1, OSMR, OSTC, OSTF1, OTOP2, OTOR, OTUD3, OTUD4, OTULIN, OVCA2, OXCT2, OXLD1,
OXR1, OXT, OXTR, P2RX4, P2RY10, P2RY11, P2RY13, P2RY2, P2RY8, P3H1, P3H2, P3H3, P3H4, P4HA1, P4HTM, PABIR1, PABPC1, PABPC1L, PABPC4, PACRGL, PACS1, PACSIN3, PADI6, PAF1, PAFAH1B1,
PAFAH1B2, PAFAH2, PAGR1, PAH, PAIP1, PAIP2, PAK1, PAK6, PAK6-AS1, PALM2AKAP2, PALM3, PAN2, PAN3, PAN3-AS1, PANK2, PANK3, PAPOLA, PAQR4, PAQR8, PARD3, PARG, PARK7, PARL, PARM1, PARP1,
PARP10, PARP14, PARP16, PARP3, PARVA, PASK, PATZ1, PAWR, PAX1, PAX2, PAX5, PAX9, PAXBP1, PAXIP1, PBLD, PBXIP1, PCBD2, PCBP2, PCBP3, PCCB, PCDH1, PCDH11Y, PCDH12, PCDH15, PCDHA1,
PCDHA10, PCDHA11, PCDHA12, PCDHA13, PCDHA2, PCDHA3, PCDHA4, PCDHA5, PCDHA6, PCDHA7, PCDHA8, PCDHA9, PCDHB10, PCDHB11, PCDHB12, PCDHB13, PCDHB14, PCDHB15, PCDHB16, PCDHB17P, PCDHB18P, PCDHB2, PCDHB3, PCDHB4, PCDHB5,
PCDHB6, PCDHB7, PCDHB8, PCDHB9, PCDHGA1, PCDHGA10, PCDHGA11, PCDHGA12, PCDHGA2, PCDHGA3, PCDHGA4, PCDHGA6, PCDHGA7, PCDHGA8, PCDHGA9, PCDHGB1, PCDHGB2, PCDHGB4, PCDHGB5, PCDHGB6, PCDHGB7, PCGEM1, PCGF1, PCGF2, PCID2,
PCIF1, PCM1, PCNA, PCNAP1, PCNP, PCNT, PCNX1, PCOLCE, PCOTH, PCP4, PCSK1, PCSK1N, PCSK5, PCSK7, PCTP, PCYT2, PDCD11, PDCD4, PDCL3, PDE11A, PDE3B, PDE4A, PDE5A, PDE9A, PDGFB,
PDGFC, PDGFD, PDGFRA, PDGFRL, PDHA1, PDIA5, PDIA6, PDK2, PDLIM1, PDLIM2, PDLIM7, PDPR, PDRG1, PDS5A, PDS5B, PDSS2, PDXK, PDZD11, PDZD4, PDZD7, PDZD9, PEAK1, PEAR1, PEBP4, PEDS1,
PEDS1-UBE2V1, PEG10, PELO, PEMT, PENK, PER2, PES1, PEX1, PEX10, PEX11G, PEX26, PEX5, PFDN2, PFDN4, PFKFB4, PFKL, PFN2, PGAM1, PGAP3, PGBD2, PGCKA1, PGF, PGLS, PGLYRP2, PGP,
PGPEP1, PHACTR3, PHACTR4, PHAX, PHC1, PHETA2, PHF12, PHF19, PHF5A, PHF7, PHKG1, PHLDA1, PHLDA2, PHLDB1, PHLDB3, PHLPP1, PHOSPHO2, PHOSPHO2-KLHL23, PHTF2, PHYHIP, PI4K2B, PICSAR, PIERCE1, PIEZO1, PIGC,
PIGF, PIGH, PIGL, PIGN, PIGO, PIGS, PIGV, PIGW, PIGZ, PIK3AP1, PIK3CA, PIK3IP1, PIK3R1, PIK3R2, PILRA, PIM2, PIN1, PINK1, PINX1, PIP4P2, PIP5K1B, PIP5K1C, PIPOX, PIR, PISD,
PITPNA, PITPNB, PITPNC1, PITPNM1, PIWIL3, PKD1P1, PKHD1, PKIG, PKN1, PKN2, PKN3, PKNOX2, PKP2, PKP4, PLA2G10, PLA2G12B, PLA2G4D, PLA2G6, PLA2G7, PLAAT4, PLAGL1, PLAGL2, PLAU, PLAUR, PLBD2,
PLCB1, PLCB2, PLCB3, PLCD3, PLCL1, PLCL2, PLCXD2, PLD2, PLEC, PLEKHA2, PLEKHA3, PLEKHA4, PLEKHA5, PLEKHA6, PLEKHA7, PLEKHA8P1, PLEKHB2, PLEKHG1, PLEKHG2, PLEKHG4, PLEKHG7, PLEKHJ1, PLGRKT, PLK1, PLK2,
PLK3, PLK4, PLLP, PLOD2, PLOD3, PLPP3, PLPP5, PLPP6, PLPPR1, PLPPR2, PLRG1, PLSCR3, PLXDC1, PLXNA2, PLXNB3, PLXNC1, PMEPA1, PMM1, PMM2, PMPCB, PMVK, PNISR, PNMT, PNOC, PNPLA3,
PNPLA4, PNPLA6, PNPLA7, PNRC1, PNRC2, POC1A, POC1B, POC1B-GALNT4, PODNL1, POFUT1, POFUT3, POGK, POGLUT2, POLA1, POLD4, POLDIP3, POLG2, POLI, POLM, POLQ, POLR1B, POLR1F, POLR1G, POLR2A, POLR2B,
POLR2C, POLR2D, POLR2H, POLR2J, POLR2J2, POLR2J3, POLR2J4, POLR3A, POLR3B, POLR3E, POLR3G, POLR3H, POM121L2, POMK, POMP, POMT1, POMT2, PON3, POP5, POP7, POU2AF3, POU2F1, POU2F2, POU2F3, POU3F2,
POU4F1, POU6F1, PPA1, PPA2, PPARD, PPARG, PPBPP2, PPDPF, PPFIA1, PPFIBP1, PPFIBP2, PPIA, PPIB, PPIF, PPIL1, PPIL4, PPIL6, PPIP5K1, PPL, PPM1D, PPM1F, PPM1G, PPM1H, PPM1J, PPM1N,
PPME1, PPOX, PPP1CA, PPP1CB, PPP1R14C, PPP1R16B, PPP1R26, PPP1R3B, PPP1R3C, PPP1R3E, PPP1R42, PPP1R7, PPP1R9A, PPP1R9B, PPP2CB, PPP2R2A, PPP2R5A, PPP2R5E, PPP3R1, PPP3R2, PPP4R1, PPP4R2, PPP4R3B, PPP5C, PPP6C,
PPP6R2, PPRC1, PPY, PPY2P, PRAC2, PRAME, PRDM1, PRDM13, PRDM16, PRDM4, PRDM8, PRDM9, PRDX1, PRDX5, PREB, PRECSIT, PRELID1, PRELID2, PREP, PRICKLE1, PRICKLE3, PRICKLE4, PRIM2, PRIMA1, PRKAA1

Set: CTCF_HepG2_hg19_4
